Organism: Caenorhabditis elegans
Source: Alliance of Genome Resources disease annotations
Evidence codes: IEA electronic annotation

Associated genes (1):
- unc-44 (AO66 ankyrin;Ankyrin-2;Trans-sialidase;UNC-44;ZU5 domain-containing protein): implicated via orthology, IEA based on ANK3 (Hsa)

Further genes annotated to more specific terms (23):
wrt-7, sma-4, dbl-1, sma-2, grd-1, qua-1, nth-1, par-4, plc-3, sma-9, apr-1, sma-6, sma-3, wrt-8, wrt-1, hog-1, grd-2, wrt-4, plr-1, kin-20, kin-19, daf-4, grd-11

Disease: Cronkhite-Canada syndrome
A stomach disease characterized by gastrointestinal hamartomatous polyposis, alopecia, onychodystrophy, skin hyperpigmentation, and diarrhea.
Identifier: DOID:6225
Synonyms: gastric Cronkhite Canada polyposis; Gastrointestinal Polyposis; Intestinal Polyposis; polyposis, skin pigmentation, alopecia, and fingernail changes
Parent terms: is a intestinal disease; is a stomach disease
Child terms with annotated genes: familial adenomatous polyposis (16); juvenile polyposis syndrome (7); Peutz-Jeghers syndrome (1)
